Organism: Homo sapiens
Source: DisGeNET, all sources
Class: Disease or Syndrome

Score 0.1 to 0.3 (32):
RPGRIP1 PAX6 ABCA4 TPP1 COL4A1 H3-3A HEXA KCNQ1 PEX6 PMM2 SMARCB1 PCGF2 ALMS1 SYN3 CNTNAP1 PEX11B ADGRG1 MPDU1 NR2E3 ELP4 TRAPPC3 BBS9 MAGEL2 TENM3 KIDINS220
ROGDI SRD5A3 ALG13 TMEM67 VPS13B BBS12 ASXL1

Score below 0.1, mostly text-mined (125):
- RPE65 (retinoid isomerohydrolase RPE65)
- OPA1 (OPA1 mitochondrial dynamin like GTPase)
- ATXN7 (ataxin 7)
- AIPL1 (AIP like 1 HSP90 co-chaperone)
- MYO7A (myosin VIIA)
- NUCLEOLIN (nucleolin multifunctional protein)
- OAT (ornithine aminotransferase)
- PRPH2 (peripherin 2)
- SLC1A1 (solute carrier family 1 member 1)
- CDKL5 (cyclin dependent kinase like 5)
- TIMP3 (TIMP metallopeptidase inhibitor 3)
- VEGFA (vascular endothelial growth factor A)
- CLN6 (CLN6 transmembrane ER protein)
- ACTB (actin beta)
- ADA (adenosine deaminase)
- AQP4 (aquaporin 4)
- PHOX2A (paired like homeobox 2A)
- ASNS (asparagine synthetase (glutamine-hydrolyzing))
- CD40LG (CD40 ligand)
- CHM (CHM Rab escort protein)
- CHRNA7 (cholinergic receptor nicotinic alpha 7 subunit)
- CLCN7 (Cl-/H+ antiporter 7)
- CLN5 (CLN5 lysosomal BMP synthase)
- CRH (corticotropin releasing hormone)
- CRX (cone-rod homeobox)
- CRYAB (crystallin alpha B)
- CSF2 (colony stimulating factor 2)
- EFNA5 (ephrin A5)
- EPHA2 (EPH receptor A2)
- MARK2 (microtubule affinity regulating kinase 2)
- ERG (ETS transcription factor ERG)
- F2R (coagulation factor II thrombin receptor)
- FOXG1 (forkhead box G1)
- GUCY2D (guanylate cyclase 2D, retinal)
- CFH (complement factor H)
- IDUA (alpha-L-iduronidase)
- IMPG1 (interphotoreceptor matrix proteoglycan 1)
- KARS1 (lysyl-tRNA synthetase 1)
- KRAS (KRas proto-oncogene, GTPase)
- LAMB2 (laminin subunit beta 2)
- LAMC2 (laminin subunit gamma 2)
- LRP2 (LDL receptor related protein 2)
- LY6E (lymphocyte antigen 6 family member E)
- MARK3 (microtubule affinity regulating kinase 3)
- MECP2 (methyl-CpG binding protein 2)
- MEIS1 (Meis homeobox 1)
- ATXN3 (ataxin 3)
- TRPM1 (transient receptor potential cation channel subfamily M member 1)
- MSMB (microseminoprotein beta)
- MST1 (macrophage stimulating 1)
- MYOC (myocilin)
- MYP2 (myopia 2 (high grade, autosomal dominant))
- NDP (norrin cystine knot growth factor NDP)
- PDGFRB (platelet derived growth factor receptor beta)
- SERPINF1 (serpin family F member 1)
- PITX3 (paired like homeodomain 3)
- PLXNA2 (plexin A2)
- PPP5C (protein phosphatase 5 catalytic subunit)
- PPT1 (palmitoyl-protein thioesterase 1)
- PRKCA (protein kinase C alpha)
- PRKCB (protein kinase C beta)
- PRPH (peripherin)
- HTRA1 (HtrA serine peptidase 1)
- RAF1 (Raf-1 proto-oncogene, serine/threonine kinase)
- RBP3 (retinol binding protein 3)
- RPS27 (ribosomal protein S27)
- RS1 (retinoschisin 1)
- DDI2 (DDI proteasomal shuttling factor 2)
- ATXN1 (ataxin 1)
- ATXN2 (ataxin 2)
- TAC1 (tachykinin precursor 1)
- TBP (TATA-box binding protein)
- TFPI (tissue factor pathway inhibitor)
- TGFBI (transforming growth factor beta induced)
- PHLDA2 (pleckstrin homology like domain family A member 2)
- TST (thiosulfate sulfurtransferase)
- TTK (TTK protein kinase)
- USH2A (usherin)
- CLRN1 (clarin 1)
- UVRAG (UV radiation resistance associated)
- WFS1 (wolframin ER transmembrane glycoprotein)
- SYMPK (symplekin scaffold protein)
- SMC1A (structural maintenance of chromosomes 1A)
- TP63 (tumor protein p63)
- PROM1 (prominin 1)
- NR1I2 (nuclear receptor subfamily 1 group I member 2)
- SPHK1 (sphingosine kinase 1)
- TCIRG1 (T cell immune regulator 1, ATPase H+ transporting V0 subunit a3)
- MERTK (MER proto-oncogene, tyrosine kinase)
- TXNIP (thioredoxin interacting protein)
- CKAP4 (cytoskeleton associated protein 4)
- CEP250 (centrosomal protein 250)
- EMC1 (ER membrane protein complex subunit 1)
- SMUG1 (single-strand-selective monofunctional uracil-DNA glycosylase 1)
- PRPF6 (pre-mRNA processing factor 6)
- CNNM4 (cyclin and CBS domain divalent metal cation transport mediator 4)
- OSTM1 (osteoclastogenesis associated transmembrane protein 1)
- IMPG2 (interphotoreceptor matrix proteoglycan 2)
- CHD7 (chromodomain helicase DNA binding protein 7)
- PBK (PDZ binding kinase)
- ABCB10P1 (ABCB10 pseudogene 1)
- AARS2 (alanyl-tRNA synthetase 2, mitochondrial)
- CDH23 (cadherin related 23)
- PALS1 (protein associated with LIN7 1, MAGUK p55 family member)
- SLC52A2 (solute carrier family 52 member 2)
- CCDC102B (coiled-coil domain containing 102B)
- CEP290 (centrosomal protein 290)
- COL18A1 (collagen type XVIII alpha 1 chain)
- SLC4A11 (solute carrier family 4 member 11)
- TMPRSS13 (transmembrane serine protease 13)
- CEP78 (centrosomal protein 78)
- LMLN (leishmanolysin like peptidase)
- PRRT2 (proline rich transmembrane protein 2)
- CYP2U1 (cytochrome P450 family 2 subfamily U member 1)
- LRRK2 (leucine rich repeat kinase 2)
- MTFMT (mitochondrial methionyl-tRNA formyltransferase)
- PWAR1 (Prader Willi/Angelman region RNA 1)
- SLC38A8 (solute carrier family 38 member 8)
- CLDN19 (claudin 19)
- ARL13B (ARF like GTPase 13B)
- MPEG1 (macrophage expressed 1)
- MFSD8 (major facilitator superfamily domain containing 8)
- EYS (EGF-like photoreceptor maintenance factor)
- MIR25 (microRNA 25)
- KTCN8 (Keratoconus 8)

Disease: Low Vision
UMLS: C0042798
